Organism: Mus musculus
Source: Gene Ontology annotations
Aspect: biological process
Evidence codes: IDA direct assay; IEA electronic annotation; IMP mutant phenotype; ISO sequence orthology

Genes annotated directly (9):
- Chrnb2 (cholinergic receptor nicotinic beta 2 subunit): acts upstream of or within, IMP (regulates dopamine metabolic process) PMID:11282258
- Drd1: acts upstream of or within, IMP (regulates dopamine metabolic process) PMID:11438590
- Drd4: acts upstream of or within, IMP (regulates dopamine metabolic process) PMID:9323127
- Htr1a (5-hydroxytryptamine (serotonin) receptor 1A): involved in, IMP PMID:11080193
- Nr4a2 (nuclear receptor subfamily 4, group A, member 2): acts upstream of or within, IDA PMID:12915123
- Pnkd (paroxysmal nonkinesiogenic dyskinesia): acts upstream of or within, IMP (regulates dopamine metabolic process) PMID:22214848
- Prkn (parkin RBR E3 ubiquitin protein ligase): involved in, IEA; ISO
- Slc6a3: acts upstream of or within, IMP (regulates dopamine metabolic process) PMID:9247269; IMP PMID:9520487
- Tacr3 (tachykinin receptor 3): involved in, ISO; IEA

Further genes annotated to more specific terms (13):
- Vps35 (VPS35 retromer complex component)
- Npy (neuropeptide Y)
- Itgam (integrin alpha M)
- Abat (4-aminobutyrate aminotransferase)
- Gpr37 (G protein-coupled receptor 37)
- Park7 (Parkinson disease (autosomal recessive, early onset) 7)
- Htr2c (5-hydroxytryptamine (serotonin) receptor 2C)
- Epas1 (endothelial PAS domain protein 1)
- Nt5dc2 (5'-nucleotidase domain containing 2)
- Maob (monoamine oxidase B)
- Hprt1 (hypoxanthine phosphoribosyltransferase 1)
- Snca (synuclein, alpha)
- Comt (catechol-O-methyltransferase)

GO term: regulation of dopamine metabolic process
Any process that modulates the frequency, rate or extent of the chemical reactions and pathways involving dopamine.
Identifier: GO:0042053
Synonyms: regulation of dopamine metabolism
Parent terms: is a regulation of catecholamine metabolic process
Regulates: regulates dopamine metabolic process
Child terms with annotated genes: negative regulation of dopamine metabolic process (5); positive regulation of dopamine metabolic process (8); regulation of dopamine biosynthetic process (4)
